Highly expressed in Smooth muscle cell prostate
Homo sapiens, miEAA, Cellular miRNAome Highly expressed mature

microRNAs (12):
- hsa-let-7f-5p
- hsa-miR-92a-3p
- hsa-miR-27a-3p
- hsa-miR-127-3p
- hsa-let-7a-5p
- hsa-miR-143-3p
- hsa-miR-199a-3p
- hsa-miR-222-3p
- hsa-miR-26a-5p
- hsa-miR-22-3p
- hsa-miR-21-5p
- hsa-miR-100-5p
